microRNA set: vesicle tethering (GO:0099022)
Species: Homo sapiens
Database: miEAA, GO Annotations indirect mature

microRNAs (254):
hsa-let-7a-5p, hsa-let-7b-5p, hsa-let-7c-5p, hsa-let-7d-5p, hsa-let-7e-5p, hsa-let-7f-5p, hsa-let-7g-5p, hsa-let-7i-5p, hsa-miR-1-3p, hsa-miR-106a-5p, hsa-miR-106b-5p, hsa-miR-10a-5p, hsa-miR-10b-3p, hsa-miR-1200, hsa-miR-1206, hsa-miR-1224-5p, hsa-miR-1227-3p, hsa-miR-1233-5p, hsa-miR-1249-5p, hsa-miR-1252-5p, hsa-miR-125b-2-3p, hsa-miR-1273h-5p, hsa-miR-1285-3p, hsa-miR-1288-5p, hsa-miR-1294,
hsa-miR-1295a, hsa-miR-130b-5p, hsa-miR-1321, hsa-miR-1323, hsa-miR-138-2-3p, hsa-miR-141-3p, hsa-miR-142-5p, hsa-miR-149-3p, hsa-miR-150-5p, hsa-miR-153-5p, hsa-miR-15a-3p, hsa-miR-15b-5p, hsa-miR-17-5p, hsa-miR-1827, hsa-miR-186-5p, hsa-miR-18a-3p, hsa-miR-18a-5p, hsa-miR-1910-3p, hsa-miR-1914-5p, hsa-miR-192-5p, hsa-miR-193b-3p, hsa-miR-196a-3p, hsa-miR-196a-5p, hsa-miR-197-3p, hsa-miR-200a-3p,
hsa-miR-202-3p, hsa-miR-208a-5p, hsa-miR-208b-5p, hsa-miR-20a-5p, hsa-miR-20b-5p, hsa-miR-21-5p, hsa-miR-2116-3p, hsa-miR-217-5p, hsa-miR-218-5p, hsa-miR-221-5p, hsa-miR-25-3p, hsa-miR-25-5p, hsa-miR-26b-5p, hsa-miR-27b-3p, hsa-miR-30b-3p, hsa-miR-30c-1-3p, hsa-miR-30c-2-3p, hsa-miR-30e-5p, hsa-miR-3120-5p, hsa-miR-3122, hsa-miR-3126-5p, hsa-miR-3128, hsa-miR-3148, hsa-miR-3153, hsa-miR-3183,
hsa-miR-3187-5p, hsa-miR-3192-5p, hsa-miR-330-5p, hsa-miR-335-3p, hsa-miR-340-5p, hsa-miR-342-3p, hsa-miR-3609, hsa-miR-3612, hsa-miR-3613-3p, hsa-miR-3672, hsa-miR-3689a-3p, hsa-miR-3689b-3p, hsa-miR-3689c, hsa-miR-3692-3p, hsa-miR-377-3p, hsa-miR-377-5p, hsa-miR-378a-5p, hsa-miR-383-3p, hsa-miR-3913-5p, hsa-miR-3921, hsa-miR-3926, hsa-miR-3929, hsa-miR-3977, hsa-miR-4252, hsa-miR-4278,
hsa-miR-4279, hsa-miR-4316, hsa-miR-432-5p, hsa-miR-4324, hsa-miR-4433a-3p, hsa-miR-4443, hsa-miR-4457, hsa-miR-4458, hsa-miR-4468, hsa-miR-4478, hsa-miR-4482-3p, hsa-miR-4500, hsa-miR-450a-1-3p, hsa-miR-4510, hsa-miR-4514, hsa-miR-4533, hsa-miR-455-3p, hsa-miR-4649-3p, hsa-miR-4653-5p, hsa-miR-4659a-3p, hsa-miR-4659b-3p, hsa-miR-4668-5p, hsa-miR-4682, hsa-miR-4685-5p, hsa-miR-4691-3p,
hsa-miR-4692, hsa-miR-4693-5p, hsa-miR-4698, hsa-miR-4713-5p, hsa-miR-4716-3p, hsa-miR-4717-5p, hsa-miR-4722-5p, hsa-miR-4723-3p, hsa-miR-4723-5p, hsa-miR-4728-5p, hsa-miR-4739, hsa-miR-4753-3p, hsa-miR-4756-5p, hsa-miR-4762-5p, hsa-miR-4768-3p, hsa-miR-4793-3p, hsa-miR-4796-3p, hsa-miR-4797-5p, hsa-miR-485-5p, hsa-miR-5003-5p, hsa-miR-503-5p, hsa-miR-508-5p, hsa-miR-5088-5p, hsa-miR-513b-5p, hsa-miR-5189-5p,
hsa-miR-519d-3p, hsa-miR-526b-3p, hsa-miR-532-3p, hsa-miR-532-5p, hsa-miR-542-3p, hsa-miR-544b, hsa-miR-548ah-5p, hsa-miR-548o-3p, hsa-miR-5584-5p, hsa-miR-5586-3p, hsa-miR-5590-3p, hsa-miR-5696, hsa-miR-5698, hsa-miR-5704, hsa-miR-579-3p, hsa-miR-583, hsa-miR-596, hsa-miR-603, hsa-miR-607, hsa-miR-6078, hsa-miR-6086, hsa-miR-6089, hsa-miR-612, hsa-miR-6127, hsa-miR-6129,
hsa-miR-6130, hsa-miR-6133, hsa-miR-6134, hsa-miR-615-3p, hsa-miR-6499-3p, hsa-miR-650, hsa-miR-6507-5p, hsa-miR-651-3p, hsa-miR-6511a-5p, hsa-miR-6512-3p, hsa-miR-6513-5p, hsa-miR-6515-5p, hsa-miR-6516-5p, hsa-miR-658, hsa-miR-661, hsa-miR-664b-3p, hsa-miR-665, hsa-miR-6720-5p, hsa-miR-6732-5p, hsa-miR-6733-5p, hsa-miR-6739-5p, hsa-miR-6769a-5p, hsa-miR-6769b-3p, hsa-miR-6769b-5p, hsa-miR-6779-5p,
hsa-miR-6780a-5p, hsa-miR-6785-5p, hsa-miR-6788-5p, hsa-miR-6794-5p, hsa-miR-6797-5p, hsa-miR-6799-5p, hsa-miR-6805-5p, hsa-miR-6807-5p, hsa-miR-6808-5p, hsa-miR-6825-5p, hsa-miR-6834-5p, hsa-miR-6837-5p, hsa-miR-6840-3p, hsa-miR-6844, hsa-miR-6847-3p, hsa-miR-6849-3p, hsa-miR-6853-3p, hsa-miR-6860, hsa-miR-6864-3p, hsa-miR-6870-5p, hsa-miR-6873-5p, hsa-miR-6875-3p, hsa-miR-6875-5p, hsa-miR-6883-5p, hsa-miR-6884-3p,
hsa-miR-6884-5p, hsa-miR-6889-3p, hsa-miR-6893-5p, hsa-miR-7106-5p, hsa-miR-7111-3p, hsa-miR-7111-5p, hsa-miR-7159-3p, hsa-miR-7160-5p, hsa-miR-7162-3p, hsa-miR-744-5p, hsa-miR-759, hsa-miR-760, hsa-miR-766-3p, hsa-miR-769-5p, hsa-miR-7703, hsa-miR-7854-3p, hsa-miR-7977, hsa-miR-8063, hsa-miR-8073, hsa-miR-8485, hsa-miR-873-3p, hsa-miR-877-3p, hsa-miR-887-5p, hsa-miR-890, hsa-miR-92a-3p,
hsa-miR-93-5p, hsa-miR-939-3p, hsa-miR-940, hsa-miR-98-5p
